Organism: Danio rerio
Source: FishEnrichr library GO Biological Process 2018
Set type: genes annotated to a Gene Ontology biological process

Genes (53):
- arl5a (ARF like GTPase 5A)
- arl5c (ARF like GTPase 5C)
- atp9b (ATPase phospholipid transporting 9B)
- ccz1 (CCZ1 vacuolar protein trafficking and biogenesis associated)
- cdc42l (cell division cycle 42, like)
- cdk5 (cyclin dependent kinase 5)
- chmp2ba (charged multivesicular body protein 2Ba)
- chmp2bb (charged multivesicular body protein 2Bb)
- chmp3 (charged multivesicular body protein 3)
- chmp7 (charged multivesicular body protein 7)
- cltcl1 (clathrin heavy chain like 1)
- csnk1g1 (casein kinase 1, gamma 1)
- cux2a (cut like homeobox 2a)
- cux2b (cut like homeobox 2b)
- jagn1a (jagunal vesicle mediated transporter 1a)
- jagn1b (jagunal vesicle mediated transporter 1b)
- kif16ba (kinesin family member 16Ba)
- kif16bb (kinesin family member 16Bb)
- kif1aa (kinesin family member 1Aa)
- kif1ab (kinesin family member 1Ab)
- kif1b (kinesin family member 1B)
- kif1c
- mib1 (MIB E3 ubiquitin protein ligase 1)
- myo7aa (myosin VIIAa)
- ocrl (OCRL inositol polyphosphate-5-phosphatase)
- pip5k1ab (phosphatidylinositol-4-phosphate 5-kinase, type I, alpha, b)
- rab11a (RAB11a, member RAS oncogene family)
- rab22a (RAB22A, member RAS oncogene family)
- rab35b (RAB35, member RAS oncogene family b)
- rab7b (RAB7b, member RAS oncogene family)
- rgp1 (GP1 homolog, RAB6A GEF complex partner 1)
- rhobtb2a (Rho related BTB domain containing 2a)
- rhobtb2b (Rho related BTB domain containing 2b)
- rhoua (ras homolog family member Ua)
- rhoub (ras homolog family member Ub)
- si:ch211-193c2
- si:ch211-208k15
- stx7l (syntaxin 7-like)
- stx8 (syntaxin 8)
- syt10 (synaptotagmin X)
- syt13 (synaptotagmin XIII)
- syt15 (synaptotagmin XV)
- syt16 (synaptotagmin XVI)
- syt17 (synaptotagmin XVII)
- syt1a (synaptotagmin Ia)
- syt1b (synaptotagmin Ib)
- syt2a (synaptotagmin IIa)
- syt7a (synaptotagmin VIIa)
- syt7b (synaptotagmin VIIb)
- uso1 (USO1 vesicle transport factor)
- washc1 (WASH complex subunit 1)
- wipf3 (WAS/WASL interacting protein family member 3)
- zgc:112148 (zgc:112148)

Gene list: mapk8ip3
